# insulin metabolic process

Organism: Mus musculus
Source: Gene Ontology annotations
Aspect: biological process
Evidence codes: IDA direct assay; IEA electronic annotation; IMP mutant phenotype; ISO sequence orthology

The chemical reactions and pathways involving insulin.

Genes annotated directly (12):
- Nucb2 (nucleobindin 2): involved in, ISO
- Gm10768 (predicted gene 10768): acts upstream of or within positive effect, IMP PMID:29363576
- Nlgn2 (neuroligin 2): involved in, ISO; IEA
- Ier3ip1 (immediate early response 3 interacting protein 1): acts upstream of or within, IMP PMID:36322741
- Fam3c (FAM3 metabolism regulating signaling molecule C): acts upstream of or within, IDA PMID:28246289
- Blvra (biliverdin reductase A): acts upstream of or within, IMP (occurs in plasma) PMID:27738106
- Pax6 (paired box 6): involved in, ISO
- Fosl2 (fos-like antigen 2): acts upstream of or within, IDA PMID:24046454
- Ern1 (endoplasmic reticulum to nucleus signalling 1): involved in, IEA; ISO
- Jagn1 (jagunal vesicle mediated transporter 1): acts upstream of or within, IDA PMID:26882284; IMP PMID:26882284
- Ide (insulin degrading enzyme): involved in, ISO
- Tcf7l2 (transcription factor 7 like 2, T cell specific, HMG box): acts upstream of or within, IMP PMID:23260145

Further genes annotated to more specific terms (15):
Ins2, Cpe, Pcsk2, Cela2a, Yipf5, Ctsd, Ceacam1, Pcsk1, Ceacam2, Hsp90b1, Ero1b, Slc30a8, Slc30a5, Hid1, P4hb

Identifier: GO:1901142
Synonyms: insulin metabolism
Parent terms: is a protein metabolic process
Child terms with annotated genes: insulin processing (11); insulin catabolic process (5)
